Gene set: PMC3070849__F1
Species: Homo sapiens
Database: Harmonizome dataset PFOCR Pathway Figure Associations 2023
Description: Emergence of the PI3-kinase pathway as a central modulator of normal and aberrant B cell differentiation (Pathway Figure Optical Character Recognition, )
Study: PMC3070849
Link: https://pfocr.wikipathways.org/figures/PMC3070849__F1.html
Set type: pathway

Genes (13):
- AICDA (activation induced cytidine deaminase)
- BLNK (B cell linker)
- BTK (Bruton tyrosine kinase)
- CD19 (CD19 molecule)
- FOXO1 (forkhead box O1)
- IRF4 (interferon regulatory factor 4)
- IRF8 (interferon regulatory factor 8)
- JAK1 (Janus kinase 1)
- PDK1 (pyruvate dehydrogenase kinase 1)
- PI3 (peptidase inhibitor 3)
- PREB (prolactin regulatory element binding)
- PTEN (phosphatase and tensin homolog)
- SYK (spleen associated tyrosine kinase)
